BRF2 (BRF2 general transcription factor IIIB subunit)
Homo sapiens, ChEA3 tissue library, lung

Content: genes co-expressed with the factor in samples of this tissue

Co-expressed genes (300):
ATRIP, CARNS1, NACAD, RP11-84O12.2, DNAJC1, JAGN1, HNRNPA3P12, RP3-455J7.3, DNLZ, RP4-654H19.2, TUBBP1, KPNA1, RPS7P14, ARPC3P1, RPL37P2, RP11-613F7.1, DNAJB7, RP11-112N23.1, RP3-406A7.3, TRMT10A, ZNF404, PRRG1, RP11-848P1.9, ELP2, YBX1P2,
HNRNPA3P4, AC110615.1, CLEC11A, CTD-2319I12.10, NUCKS1P1, UTP3, RAD1, ZFPL1, ACTBP6, CRYZ, PPP1R8, SMIM12, NPAP1P2, FAM74A4, RPL23, IL12RB1, SNU13, WDR5, ZBTB35, MRPS21, RARS1, NDUFS2, RPL38, DTWD2, GPANK1,
RPL7P13, ISYNA1, OGFOD3, GPR173, CRIP2, ZNF223, BSND, INTS11, DUXAP7, GNPAT, AC000095.12, ARHGEF39, POLR3D, KAT6A, TRAPPC14, TCEAL6, FAM50A, KIFC1, PPIG, DDX27, DAP3, ARFIP1, GBX2, CDPF1, CABYR,
AC105339.1, RTN4, LACC1, MED26, CCDC77, PFDN6, SLC35H1, AC133965.1, CDC6, MAGOHB, ATXN7L2, LRRC47, CALR3, SARNP, HAPLN2, GRIN3B, COG4, CCDC71, ZNF696, C11orf24, LHFPL5, PSMD1, SH3GL1, IGHMBP2, ELP6,
UTP23, UNCX, RAI14, UBE2S, AC005307.3, CDCA3, TOE1, PEX11B, MECR, TACO1, SRP72P2, RP11-474G23.1, RHNO1, OR8B9P, NOC2L, UFSP1, RPS21, HDIP1, VAX2, PRPF4, CTD-2528L19.3, ACAD9, EXOSC3, HNRNPC, AF131216.1,
TMEM79, GAPDH, SLC45A1, PDRG1, RAD51AP1, KCNK15, GRHPR, KIF4B, UCHL1, WDR46, CTB-60B18.22, CT62, NINL, DBF4B, DHX37, LNP1, CCDC137, OR10AE3P, RP11-49P4.7, H2BC13, TOMM22, RP11-542C16.2, BAG2, CACTIN, MRPL16,
SPTB, RINT1, PITX3, DOHH, AURKB, RP11-109L13.5, UTP6, HJURP, GTF2H4, RCC1, AC006486.9, UBIAD1, LARS2, CPNE1, PANK4, SLC37A3, H3C8, EMG1, DDX20, BRME1, PPAN, ANAPC7, RBM15, CTD-2139B15.1, CDC42EP5,
WDR4, DDX12P, EIPR1, UQCC6, WDR70, RRP9, REXO4, VDAC1P8, DIAPH3, PYCR3, ADCK5, RP11-96L14.8, REEP4, AC145212.1, CDCA8, CKS1B, ZNF594, WRAP53, TRAIP, FLAD1, PRMT1, SYCE1L, FHL2, BOLA2P1, FANCG,
COL9A1, C19orf25, RP11-33B1.1, H2AC11, RAD54L, AC005154.7, USP39, RPS6KB2, CTPS1, ISL2, FAHD2A, CLTA, TROAP, AFG3L2, VSIG8, BASP1, PKMYT1, CTB-14A14.2, P3H4, NOC4L, SMG5, ADRA2C, C19orf81, ERI3, FOXL2,
SF3B2, ASPHD1, PRPF40A, THUMPD2, TMEM25, AC018712.2, NPM3, CTU2, NUFIP1, SNRPF, ANKRD63, RHBDD3, RFC5, CRH, WDR62, UBE2T, APEH, ZNF577, LRPPRC, H2AC10P, ZNF425, CERS1, RMND1, ACY1, H2BC7,
ZNF232, PHOX2A, SMIM45, PEX16, TAF2, C1orf122, MAP6D1, NAT10, NOP2, EXTL1, DAMA-236L13.20, ZNF668, HOXB2, H2BC4, TAF13, C12orf57, SNRPG, CDCA2, PCYT2, SACK1D, ZNRF2P3, COG8, CHTF18, EXTL2, RTEL1,
DMAC1, KREMEN2, RNF25, SRSF9, RPS27A, RNGTT, RRP7BP, SLC25A11, PTCD3, ASB6, RPAP3, SMIM19, NANOGNBP3, RAE1, H4C3, CCDC140, SNRPA, C19orf12, MELK, UROD, HROB, DNAJC11, FLYWCH2, DDN, B4GALNT1
